Organism: Mus musculus
Source: Rat Genome Database disease ontology annotations
Evidence codes: IAGP association of genotype and phenotype; IMP mutant phenotype; ISO sequence orthology

Genes annotated directly (3):
- Lrp1 (low density lipoprotein receptor-related protein 1): ISO from ClinVar PMID:25741868
- Zfpm2 (zinc finger protein, multitype 2): IAGP from MouseDO; IMP PMID:10888889
- Tgfb3 (transforming growth factor, beta 3): ISO from ClinVar PMID:25741868

Disease: tricuspid atresia
A tricuspid valve disease characterized by a missing or abnormally developed tricuspid heart value at birth.
Identifier: DOID:0080169
Synonyms: Absent Right Atrioventricular Connection; tricuspid atresias; Tricuspid Valve Atresia; tricuspid valve atresias
Parent terms: is a tricuspid valve disease; is a congenital heart disease
